Organism: Homo sapiens
Source: KEA3, mentha library
Content: binding partners from mentha

Interacting proteins (13):
- COPS5 (COP9 signalosome subunit 5)
- GAN (gigaxonin)
- GRB2 (growth factor receptor bound protein 2)
- IL13RA1 (interleukin 13 receptor subunit alpha 1)
- ITSN2 (intersectin 2)
- MAP4K5 (mitogen-activated protein kinase kinase kinase kinase 5)
- NCK1 (NCK adaptor protein 1)
- NTRK1 (neurotrophic receptor tyrosine kinase 1)
- PCBP1 (poly(rC) binding protein 1)
- SH3RF1 (SH3 domain containing ring finger 1)
- SORBS1 (sorbin and SH3 domain containing 1)
- UBA52 (ubiquitin A-52 residue ribosomal protein fusion product 1)
- VAPB (VAMP associated protein B and C)

Kinase: MAP4K3 (mitogen-activated protein kinase kinase kinase kinase 3)
